Androgenetic Alopecia
Homo sapiens, Enrichr library GeDiPNet 2023

Set type: genes associated with a disease
Resource: http://gedipnet.bicnirrh.res.in/

Genes (53):
SPPL2C VDR TBX15 AR IRF4 FGF5 ZDHHC13 MRPS22 HOXD-AS2 PRKAR1A BRD4 SRD5A2 WNT10A THADA LRMDA MKLN1 FAF1 FAM53B EIF3E CIROZ ARL17B MAPT RUNX1 EMC2 RSPO2
LINC00670 MKLN1-AS OFCC1 OPHN1 KLF15 KANSL1 MTHFR SUPV3L1 DRAIC DPY30 GORAB PARP1 DKK2 HR TNFRSF10A CRH HDAC9 MEMO1 ZFP36 RHOA SLC14A2 MAPT-AS1 GORAB-AS1 ABCC2 EBF1
LINC01432 EDAR SSPN
